Relations of Saccharomyces cerevisiae PEX1 in curated interaction databases, through Pathway Commons

PEX1 interacts with CCR4 (BioGRID) [PMID 29158339]; PEX10 (IntAct/BioGRID) [PMID 16911527]; PEX12 (BioGRID) [PMID 26842748]; PEX13 (IntAct/BioGRID) [PMID 16911527, 26842748]; PEX14 (IntAct/BioGRID) [PMID 16911527, 26842748, 29321502]; PEX5 (IntAct/BioGRID) [PMID 16007078, 16911527, 26842748, 29321502]; PEX6 (IntAct/BioGRID) [PMID 11283351, 15634331, 16007078, 16911527, 18719252, 22500805 and 7 more].
PEX1 is in a complex with PEX6 (IntAct) [PMID 14681455, 20079383, 22500805].